# autosomal recessive congenital ichthyosis 13

Organism: Saccharomyces cerevisiae S288C
Source: Alliance of Genome Resources disease annotations
Evidence codes: IEA electronic annotation

An autosomal recessive congenital ichthyosis that is characterized by abnormal skin scaling over the whole body and that has material basis in  homozygous mutation in the SDR9C7 gene on chromosome 12q13.3.

Associated genes (1):
- AYR1 (acylglycerone-phosphate reductase): implicated via orthology, IEA based on Sdr9c7 (Mmu)

Identifier: DOID:0080257
Synonyms: ARCI13; SDR9C7-RELATED CONDITION
Parent terms: is a autosomal recessive congenital ichthyosis
